Transcription factor: CCA1 (circadian clock associated 1) (part 2 of 2)
Species: Arabidopsis thaliana
Database: UniBind robust binding sites
Method: ChIP-seq peaks with a well-placed motif match, within 1000 bases of a transcription start site

Genes with a site, most supported first, continued:
AT1G04280, AT1G04295, c-NAD-MDH1, AT1G04420, emb2394, GLR3.4, 5PTASE13, AT1G05870, NTH2, AT1G05960, AT1G06002, STO, AT1G06045, MYB13, AT1G04493, AT1G06700, AT1G04557, AT1G07050, MIR847, AT1G07520, SCL14, AT1G07700, AT1G07820, AT1G07830, AT1G07885,
APX1, AT1G07990, GATA11, LIG1, PSAO, AT1G08390, ACHT4, BON3, H2AXA, AT1G08890, ERD6, GolS3, AT1G04697, AT1G09390, AT1G09520, AT1G09680, AT1G09750, AT1G04723, ATP-PRT2, AT1G04737, XBCP3, AT1G10140, AT1G10350, ARR4, AT1G10660,
AT1G04853, CXXS1, AT1G11620, AT1G12030, AT1G12080, AT1G12230, AT1G04947, ACR8, AT1G12440, DET3, CYP71B2, CYP86C3, CYP86C4, AT1G13160, LINC2, RTFL17, GATL3, PP2AA3, AHP2, DRL1, AT1G13880, GN, AT1G05073, AT1G05117, AT1G14688,
TTA1, AT1G14820, AT1G15010, AT1G15015, AT1G15140, AT1G15150, AT1G15175, AT1G15180, MBD10, GLYI4, AT1G05163, AT1G15405, AT1G15410, AT1G15480, IAA5, AT1G15590, AT1G15800, AT1G15810, ADAP, AT1G16100, WAKL6, AT1G05267, U2.1, AT1G16820, AT1G16825,
AT1G05303, EER4, AT1G17450, ELF4-L4, AT1G17850, AT1G17860, ATMPK8, AT1G18160, NUDT4, AT1G18382, AT1G18390, AT1G18735, ARR7, AT1G19310, AT1G19650, AT1G19660, AT1G19720, GH9B5, ASG5, AT1G21050, IGMT1, GLTP2, NADK2, AT1G21660, AT1G21730,
AT1G22110, UGT85A5, AT1G22430, AT1G22570, ATSAC1, AT1G22630, SUC2, HIPP22, SPDS1, AT1G24148, AT1G05937, AT1G25230, MYB116, CLE43, BBX15, AT1G25550, AT1G26270, SP1L1, AT1G26730, AT1G26800, AT1G26850, AT1G27100, AT1G27350, STZ, AT1G27921,
AT1G06117, AT1G06123, AT1G28100, AT1G29220, COR413IM1, AT1G30320, ARF6, ERD4, NF-YA7, DIS2, PUT2, XLG3, AT1G06473, AT1G06483, PRK, KAN2, AT1G06607, AT1G32763, AT1G06627, AT1G06633, AT1G32920, AT1G33970, UPF3, EPF2, MYB93,
AT1G06827, AT1G35220, ANNAT1, AT1G42470, AT1G43040, MIR5024, ILL6, ABF2, AT1G46554, RBP47C, AT1G48200, AT1G48210, AT1G48745, AT1G49225, PAB8, AT1G49870, AT1G50450, AT1G50630, bHLH115, AT1G51080, UBP6, AT1G51720, LYK3, BGLU18, AT1G52615,
AT1G52618, AT1G53200, AT1G53210, mMDH1, AT1G53250, AT1G53340, AT1G53345, AT1G53710, CYP59, GLIP5, AT1G54385, NEK1, AT1G54520, AT1G54740, AXR4, AT1G55152, AT1G55160, BCDH BETA1, AT1G55917, SERAT2;1, AT1G56080, AT1G56085, AT1G56120, AT1G08093, AT1G08097,
AT1G08107, AT1G08113, AT1G08117, AT1G56233, RGXT3, AT1G57590, AT1G57980, AT1G58220, GSTU15, AT1G59865, PEN3, PANK1, AT1G60545, FED A, NAC025, AT1G61667, AT1G61670, APR2, SLAH4, BETA-VPE, ACS10, AT1G63130, CYP86A7, AT1G63730, AT1G63850,
AT1G64190, AT1G64195, AT1G64455, AT1G64460, AT1G64490, AT1G64500, AT1G64710, AT1G64760, PnsB2, AT1G64890, FRA3, AT1G65720, AT1G08777, RK2, PAO4, cICDH, MIR5018, AT1G66110, AT1G66130, AT1G66190, AT1G66235, CAK4, AT1G66870, AT1G66880, AT1G66890,
ABA4, RTFL21, AT1G67300, AT1G67460, AT1G67470, REV3, AT1G67510, AT1G67660, AT1G67900, MAP70-1, BBX27, AT1G68440, AT1G68490, BBX14, AT1G68526, AT1G68568, AT1G68670, AT1G69085, AP1, AT1G69170, AT1G69252, PDCB4, CLE10, AT1G69325, RRG,
EXPA1, COX19-2, AT1G70185, AT1G70190, AT1G70200, AT1G70250, TPS8, AT1G70480, GH9B1, EHB1, AT1G71490, AT1G71500, AT1G71528, AT1G72010, PUM23, ALAAT2, EDA25, AT1G72510, ELF4-L2, AT1G09363, AT1G73020, VPS46.2, AT1G73210, AT1G73480, MPK15,
AT1G09417, AT1G73940, AT1G74088, AT1G09463, AT1G74440, AT1G74640, AT1G74750, AT1G74929, AT1G74940, AT1G75140, UBC16, AT1G09553, WAT1, AT1G75580, AT1G75640, AT1G75650, AT1G75740, AT1G76170, AT1G76350, AT1G76610, SKP2B, AT1G77500, AT1G78070, AT1G78260, AT1G78460,
CYP708A3, AT1G78500, TPS1, AT1G78830, AT1G78895, VHA-A, PSBR, OCT2, GAPCP-1, AT1G79640, WAKL10, AT1G80040, PP2-B11, AT1G80280, AT1G80290, AT1G80440, AT1G80610, AT1G80620, IAA32, AT2G01379, EMB3111, AT2G03945, AT2G01540, AT2G01630, AT2G04065,
EMB975, AT2G04125, BPC1, IDD4, AT2G04185, TOM3, AT2G02570, AT2G03020, SPP, UPS2, UPS1, XERICO, RNEE/G, AT2G04520, CPZ, AT2G04865, ZAP1, ATG8D, AT2G07678, AT2G07748, MIR396a, AT2G12400, SERK5, AT2G14255, PR1,
AT2G06275, AT2G15560, AT2G16230, AT2G16240, AT2G16245, ASE1, PIP2;8, EXL5, ALMT6, AT2G17590, AT2G18196, APC10, AT2G18310, AT2G18320, PHYB, AT2G18840, SLP3, AT2G07165, FRK1, AT2G19340, AT2G19350, TAG1, MIOX2, AT2G20250, PSAE-2,
AT2G20480, NOP10, ERF53, AT2G20920, AT2G21250, AT2G21300, AT2G21380, AT2G21580, RD2, AT2G22370, AT2G22380, HB6, AT2G07585, AT2G07595, AT2G22482, AT2G22650, AT2G22660, AT2G22720, AT2G22880, SCPL13, SNG1, AT2G23118, NRAMP3, ICK1, AT2G23450,
ACL, YCF37, AT2G23672, BLH4, AT2G23910, AT2G24040, AT2G07995, RPA2, AT2G24550, RR12, EBF1, AT2G25605, PAPS2, AT2G25870, AUR2, AT2G25890, ATCTH, GP ALPHA 1, AT2G27660, AT2G27680, AT2G27780, AXS1, AT2G28120, LBD11, AT2G29170,
AT2G29180, AT2G29290, AT2G29320, GSTU1, TIM10, RPC14, AT2G29590, AT2G29600, AT2G29670, ASA2, TCL2, AT2G30430, AT2G08395, AT2G31370, STH, UGT74D1, AT2G31800, AT2G31810, AT2G32060, OFP16, AT2G32550, AT2G32970, RLP25, AT2G08645, AT2G34030,
AT2G34620, PHB, NF-YA4, AT2G35290, AT2G35360, GDCH, AT2G08735, AT2G35637, CSLA07, AT2G35820, AT2G08775, AT2G35880, CASP1, AT2G36110, APG10, AT2G36240, FTSZ2-1, URH1, AT2G36320, FBA6, UGT73C6, AT2G37110, NAKR2, AT2G08875, AT2G37540,
AT2G37610, EXP3, AT2G37660, AT2G38000, AT2G38090, AUX1, TFIIS, AT2G38640, AT2G38790, HTA8, AT2G38820, AT2G09005, AT2G39240, MTP11, RPL23AA, AT2G09070, AT2G09075, RNS2, AT2G39865, WLIM2a, AT2G09090, AT2G09105, AT2G40004, AT2G40110, TBL30,
AT2G40430, AT2G40815, DPE2, AT2G40925, UBP5, AT2G40935, AT2G40980, AT2G41170, AT2G09240, SSL2, AT2G09260, AT2G09265, AT2G41400, ERD15, SFGH, GPDHC1, AT2G41640, COR15A, AT2G42670, MBF1A, AT2G42835, AT2G42865, AT2G09445, AT2G43530, AT2G43535,
IQD14, HOL1, TPK2, AT2G09620, AT2G09625, DHDPS2, AT2G45685, AT2G45820, DTA2, UBC6, MPK12, AT2G46100, AT2G46170, AT2G09685, AT2G09690, AT2G09695, AT2G09700, AT2G09705, AT2G46192, AT2G46200, AT2G46220, AT2G46230, BAG6, JAR1, SDH8,
CPC, CNGC3, GAUT2, AT2G46490, ARF11, AT2G46550, AT2G09735, AT2G46600, ZAT, AT2G46810, NGA1, AT2G46890, AT2G47120, SDR5, AT2G47150, WRKY23, AT2G47360, NDT1, AT2G47710, AT2G47720, GSTF8, AT2G48020, AT2G48060, RPH1, PTB1,
AT3G01450, CA1, AT3G01516, AT3G01690, AT3G01810, AT3G01960, AT3G01961, SRG3, KUP3, SP1L3, RAD23C, AT3G01205, AT3G02910, AT3G03170, MS2, AT3G04000, GAPC1, AT3G04140, AT3G04300, emb2458, IAA16, AT3G04820, AT3G04830, AT3G04920, RLP32,
AT3G01765, AT3G01775, AT3G05936, LACS6, AT3G05975, AT3G06410, GALK, AT3G06760, AT3G07010, SGT, AT3G07025, AT3G07310, AT3G07890, AT3G08030, VHA-E2, AT3G08680, UBC12, RAPTOR1, PAH1, AT3G09570, AT3G02265, NAC050, NAC053, HB2, SAG20,
DREB2B, AT3G11120, PP2CA, AT3G11500, AT3G11505, AT3G11780, AT3G11800, AT3G12020, TET6, FLR1, AT3G12190, RBR1, AT3G12290, AT3G12430, CYSB, AT3G02625, AT3G12965, AT3G02635, AT3G13061, AT3G13062, AT3G13310, AT3G13410, AT3G13420, AT3G13940, GRF5,
AT3G02805, AT3G02815, ATBRXL2, AT3G02825, NF-YA6, RSH2, EXO70D3, AT3G14100, AT3G14320, AT3G14410, GOX2, AT3G14430, CYP72A11, CYP72A13, AT3G14840, HCF243, AT3G15110, AT3G15111, AT3G03035, SPA3, AT3G15359, AT3G15357, NAC2, AT3G15520, IAA19,
UVR3, PLDALPHA1, AT3G15740, AT3G15750, MFP1, AT3G16010, AT3G16190, AT3G03275, PnsB3, AT3G16280, NSP1, UGT88A1, AT3G16525, ECT6, AT3G03475, MTO3, AT3G17400, HYH, RBL14, AT3G17640, PAP17, WOX1, AT3G18050, AT3G18060, BGLU44,
AT3G18770, AT3G18773, AT3G18930, DNF, ATCAD4, NHD1, AT3G03825, PUT5, AT3G19560, AT3G19680, AT3G03905, NTMC2T5.2, PRP40C, AT3G03935, AT3G20015, AT3G03965, AT3G20230, AT3G20240, AT3G20340, UBP14, AT3G20820, NADK1, AT3G21570, AT3G21670, AT3G21755,
UGT71B6, BBX31, FHY3, AT3G22180, IQD5, AT3G22230, TIC, AT3G22440, AT3G22540, AT3G04405, AT3G24760, AT3G24840, GLYR1, LAG1, AT3G25590, CHUP1, AT3G25700, AOC2, AT3G25870, AT3G26100, CYP71B20, CYP71B4, CYP71B26, AT3G27570, AT3G27880,
AT3G05495, AT3G28370, CYP81D11, SDR4, AFP3, AT3G05815, AT3G05825, AT3G06355, AT3G41979, AT3G43710, AT3G06755, AT3G44830, TET3, AT3G07295, AT3G07315, HTB9, AT3G07435, AT3G46540, PTAC16, AT3G07545, RABA2c, AT3G46920, AT3G46930, ASN1, AT3G47341,
PEX11B, CDF3, AT3G47550, AT3G47850, AT3G07845, AT3G48070, RR5, AT3G48115, AT3G48120, AT3G07985, KING1, CXE12, CXE13, AT3G48710, AT3G49140, emb1796, iqd21, AT3G49440, AT3G49890, AT3G50030, MYB77, KICP-02, CEJ1, AT3G50270, AT3G50650,
BEH1, CML41, NPU, ACX4, CPK13, SULTR3;1, BZIP24, ASAT1, AT3G52060, AT3G52070, AT3G52075, PAD4, AT3G52700, AT3G52800, AT3G52830, AT3G52870, AT3G53950, AT3G53960, AT3G53980, AT3G54210, AT3G54366, AT3G54390, AT3G54400, AT3G08425, AT3G54790,
AT3G54800, AT3G08460, AT3G08465, PDE329, AT3G08480, AT3G55390, AT3G55430, AT3G55470, AT3G56430, ATG18D, AT3G56590, AT3G56820, U2.4, AT3G08765, AT3G08805, AT3G08815, ARR9, BGL2, AT3G57540, AT3G57590, U2.3, AT3G57770, SPL15, AT3G09045, AT3G58520,
AT3G58530, CSY2, AT3G58760, SHP1, AT3G60090, POB1, AT3G09675, AT3G61680, AT3G61920, AT3G61962, AT3G62070, AT3G62080, TIR1, AT3G63093, MIRO2, HAM3, AT4G03555, AT4G03575, AT4G00530, ATOZI1, AT4G00880, ECA2, AT4G00905, ARV2, AT4G01810,
AT4G01860, AT4G01865, U2.9, GATL6, AT4G04065, RSH1, XT2, AT4G02550, AT4G02555, AT4G04205, LD, CUL1, NET1C, AT4G03380, ATHM2, AT4G04200, PUX4, AT4G05150, UBQ10, AT4G05460, AT4G06534, RAP2.9, AT4G08170, CRY1, NdhT,
AT4G09500, CINV2, AT4G09965, AT4G09970, AT4G10000, CYTC-2, SCRL20, ATSPS4F, AT4G10160, OPT7, AT4G10910, CRK32, AT4G11810, PGRL1B, AT4G12065, AT4G12070, AT4G12290, AT4G13100, CLE44, ATCSLA15, AT4G06080, MIR863, AT4G13505, UNE16, AT4G13790,
HOG1, AT4G14240, AT4G14360, bHLH104, IAA1, AT4G15080, CYP97B3, ATB' GAMMA, AT4G15470, UGT84A3, CLA1, AT4G15620, AT4G16141, AT4G06390, AT4G16490, AT4G16540, AT4G16563, TPS03, AT4G16970, AT4G16980, AT4G06665, CT-BMY, AT4G17098, AT4G17150, G2484-1,
TIP2;2, HAT1, G3Pp4, AT4G17560, KAN3, PUP10, AT4G06805, AT4G06810, AT4G18520, AT4G18530, AT4G18650, HSF A4A, AT4G19110, AT4G19550, CYCT1;2, AT4G19645, AT4G19650, AT4G19800, AT4G20250, PCAP1, AT4G20350, RABE1b, AT4G20970, RK3, AT4G21910,
PRXR1, AT4G22240, AT4G22250, AT4G07090, AT4G22580, AT4G22660, AT4G22666, CYP706A1, AT4G22760, AT4G22960, AT4G22990, TRM11, AIRP1, AT4G07250, WRKY7, AFB4, CIPK8, AT4G24413, AT4G24420, AT4G24480, AT4G24610, AT4G07295, AT4G07300, AT4G24974, AT4G25070,
SHB1, AT4G07395, DREB1A, RS40, SLK1, PSD3, PIRL8, AT4G07535, AT4G07545, CPSUFE, UKL4, WRKY20, AT4G26660, FIM1, AT4G26950, AT4G27300, AT4G07865, AT4G27510, AT4G27560, AT4G27720, AT4G27900, AT4G28140, EXPB3, CKL6, GrxC5,
AT4G29000, PAP2, AT4G29110, AT4G29200, GGT4, AT4G29905, ARF16, AT4G30090, AT4G30260, XTH24, AT4G30370, GAE1, AT4G30620, AT4G30630, QWRF8, AT4G08355, AT4G30800, UBP24, AT4G30900, AT4G31450, WRKY11, AT4G31875, AT4G08615, AT4G08625, AT4G32030,
AT4G32530, LUG, GATA9, AT4G32920, GAMMA-VPE, GLDP1, AT4G33130, AT4G33140, AT4G33150, AT4G33280, AT4G33290, AT4G33370, AT4G33380, AT4G33625, EX1, AT4G33840, OST1, AT4G33980, UGT73B2, AT4G34139, SEP1, FUC95A, AT4G34480, AT4G34500, KCS17,
CIB1, AT4G34540, AT4G34550, AT4G34630, SQS1, AT4G09025, AT4G34770, XDH2, AT4G34910, AT4G34950, APX3, AT4G35070, AT4G35080, AT4G35240, IDH1, CPK5, AT4G35320, AT4G35335, AT4G35750, ACO1, AT4G35840, AT4G35850, GB2, AT4G35870, GATA7,
AT4G36245, MPK14, ATU2AF65A, RCE1, GGPS1, AT4G36808, AT4G36850, AT4G09415, AT4G09445, AT4G37080, AT4G37190, AT4G09495, AT4G37550, XTH7, BGAL14, AT4G38700, ROC1, AT4G38950, BBX19, BZS1, VHA-A3, AT4G09855, WRKY13, AT4G39420, CYP96A12,
AT4G09915, MIPS1, AT4G39820, AT4G39830, AT4G09975, RSR4, AIRP2, AT5G01610, AT5G01720, CIPK15, AT5G00795, AT5G00800, OFP1, AT5G01950, AT5G01960, AT5G02090, UNE18, PCS1, AT5G02220, AT5G02430, AT5G00855, AT5G02530, AT5G02940, AT5G02950, AT5G00900,
AT5G03030, AT5G03204, AT5G03310, AT5G03660, PTL, AT5G00935, AT5G03970, SYTC, ZAT6, AT5G04350, LDA, VTE5, AT5G04500, AT5G00990, AT5G04760, AT5G05320, AT5G05430, AT5G05435, AT5G01065, AT5G05657, DHS, AT5G01255, NHL3, AT5G06410, AT5G06420,
UBP12, AT5G06610, E13L3, AT5G08055, AT5G08060, TCP17, AT5G01545, HEMC, YLS8, AT5G08415, AT5G08420, AT5G08630, FLS1, AT5G08650, AT5G08660, AT5G09300, AT5G09850, THO1, CYP78A7, AT5G10020, TGA4, FLC, MIPS3, AT5G10310, MSL2,
NET2C, AT5G10570, AT5G10630, AT5G01815, AT5G10690, AT5G10695, AT5G10780, UBP22, AT5G10950, UAP56b, AT5G11225, AT5G11250, AT5G11610, NADP-ME2, CLT3, TPR16, AT5G12440, AT5G12470, 5-FCL, SAG29, AT5G02085, AT5G13500, AT5G14080, AT5G14105, AT5G14290,
CXE16, EMB3137, AT5G14700, AT5G14880, AT5G02375, AT5G02395, AT5G15520, BCCP2, AT5G15815, AT5G15820, COL1, AT5G15853, PCME, AT5G02485, AT5G16040, AT5G16810, HSF3, UGT78D3, AT5G17070, ATMS1, NCBP, APRL7, AT5G18130, AT5G18140, AT5G18430,
NUFIP, AGP25, AT5G18760, AT5G18770, AT5G19095, AT5G19130, AT5G19190, AT5G03075, AT5G19340, AT5G19540, STT3A, AT5G19810, RbcX2, AT5G20110, AT5G20170, AT5G20180, AT5G20700, AT5G20890, JAZ12, AT5G21020, AT5G21105, AKINBETA1, AT5G21940, AT5G22040, AT5G22070,
AT5G22270, AT5G22450, AT5G23280, AGP41, SQP1, SQE6, AT5G24165, MEB2, SS1, AT5G24570, AT5G24575, AT5G24610, AT5G24990, AT5G03935, AT5G03945, AT5G25240, AT5G04025, AT5G04345, TPR3, AT5G04385, GID1C, SFP1, AT5G27820, AT5G27970, AT5G04865,
AT5G28910, PHL1, AT5G35170, MIR396b, AT5G35690, AT5G35695, GORK, GRF3, AT5G39110, CRR7, AT5G39250, AT5G39350, SGR4, AT5G39520, AT5G39530, AT5G39535, HB23, AATP1, UMAMIT40, AT5G40250, SIP1, AT5G40810, RWP1, UBC4, AT5G41590,
AT5G41780, AT5G06205, CIP1, AT5G41800, AT5G41810, AT5G06505, AT5G06515, AT5G43440, RPP8, AT5G43480, GLK2, PHT4;6, AT5G44375, PDF1.2c, AT5G44575, AT5G44730, ARAD2, DSS1(V), AT5G45020, BRG1, AT5G46170, FLS2, U6.29, WRKY8, SSP4,
AT5G46710, AT5G06925, AT5G47130, AT5G06965, NUDT8, AT5G47330, AT5G47510, AT5G47550, AT5G07095, AT5G07105, AT5G07115, AT5G07125, AT5G48420, PANC, KAT5, AT5G48960, AT5G49015, AT5G49120, BXL1, bZIP1, AT5G49900, cpHsc70-2, ERF110, FRO8, AT5G50340,
AT5G50345, CLPC1, FUM2, AT5G51190, AT5G51390, AT5G07825, AT5G52020, RUP1, SCL8, AT5G52930, AT5G52980, AT5G52990, SPDS3, UBC10, AT5G53310, AT5G08085, TAT7, AT5G08095, HB52, ILL3, MRE11, FQR1, AT5G54585, AT5G54940, AT5G54950,
MAPKKK15, AT5G55180, IAMT1, AT5G55660, AT5G55860, D6PK, AT5G56240, ATCRT1, OXS3, AT5G56670, SYNC1, BGAL4, ABI2, AT5G57170, AT5G57210, AT5G57340, AT5G57650, AT5G57655, AT5G08815, RPT3, AT5G58420, PSY1, AT5G58660, ROC7, AT5G59395,
AT5G59400, TRP1, AT5G59530, AT5G59945, AT5G59950, PRR3, PUM18, AT5G60270, PDX2, GRIK2, AT5G60680, AGL8, COB, AT5G60930, AT5G60940, ACHT5, AT5G61450, U2.7, AT5G61820, AT5G61830, AT5G62140, AT5G62280, AT5G62560, ELF5, HIR1,
ARR6, AT5G62930, BT1, AT5G63180, AT5G63350, AT5G63380, NF-YC4, AT5G63480, AT5G63520, AT5G63990, PSAN, AT5G64230, NPH3, AT5G64550, AT5G64640, MAF4, PLAT3, AT5G65305, HB5, RLP57, AT5G65910, AT5G65925, SHI, AT5G66440, AT5G66590,
AT5G09665, AT5G09695, AT5G66780, AT5G09785, AT5G67010, AT5G67020, AT5G67140, RLK, MYBR1, AT5G67411, ZF1, AT5G67455, DG1, ATMG00060, ATMG00240, ATMG00840, ATMG00850, ATMG00860, ATMG01120, ATMG01130
